Organism: Homo sapiens
Source: Enrichr library Rummagene signatures
Set type: gene sets mined from supplementary tables of open-access papers
Resource: https://rummagene.com/

Labelled down (494):
ACTN4, ADRM1, AHCY, AKAP12, AKT2, AMHR2, ANAPC11, ANP32B, ANP32E, AP2S1, APOA1, APOA2, APOC1, APOE, APRT, AQP5, ARID5B, ARPC1B, ARPC5, ASPM, ATF5, ATG5, ATP1B3, ATP5F1B, ATP5MC1,
BANF1, BBLN, BCAM, BEX3, BIRC5, BLVRB, BRIX1, BUB3, BZW2, C1QBP, C2, CACYBP, CALM3, CBX3, CBX5, CBX6, CCDC85B, CCNB1, CCT2, CCT3, CCT4, CCT5, CCT6A, CCT7, CD320,
CD9, CDA, CDC20, CDC42EP5, CDK1, CDK4, CDKN3, CDX1, CEACAM1, CEACAM5, CEACAM6, CEACAM7, CEBPA, CENPF, CENPW, CFL1, CHCHD1, CIAO2B, CISD1, CKS1B, CKS2, CLEC11A, CLPTM1, CNPY2, COMTD1,
COX4I1, COX5A, COX6B1, COX6C, CPNE1, CRABP2, CRIP1, CST6, CTSZ, CTU1, CXCL5, CXCL6, CYB5B, CYBA, CYC1, CYP2B6, CYP2W1, DCAF13, DCTPP1, DDAH2, DDIT4, DDX1, DDX21, DDX27, DDX39A,
DEK, DKC1, DLK1, DMBT1, DMKN, DMPK, DMWD, DNPH1, DRAP1, DYNLL1, EBPL, ECI1, EEF1B2, EEF1D, EGLN2, EIF1AX, EIF1AY, EIF2S2, EIF3B, EIF3E, EIF3H, EIF3K, EIF3L, EIF4EBP1, EIF5A,
EIF5AL1, EIF5B, EIF6, ELOB, EMP2, ENY2, EPCAM, ETHE1, FABP1, FABP5, FABP5P3, FADS1, FAU, FBL, FBXO2, FCGRT, FDPS, FKBP10, FKBP4, FN1, FOXA3, FSCN1, FTH1, FXYD5, GADD45GIP1,
GAPDH, GEMIN7, GGCT, GPATCH4, GPC3, GPRC5A, GSTM3, GSTP1, H1-0, H1-10, H1-2, H2AZ1, H2AZ2, HDGF, HMGA1, HMGA2, HMGB1, HMGB2, HMGB3, HNRNPH3, HOXB7, HSPD1, HSPE1, IGF2, IGFBP2,
IGFBP7, ILF2, IRF2BP1, ISOC2, KLK6, KPNA2, KRT17, KRT20, KRT6A, KRT6B, KRT6C, LAMTOR2, LDHA, LIN28B, LSM2, LSM4, LSM5, LSM7, LSR, LTBP4, LY6D, MDFI, MDH2, MDK, METTL26,
MIA, MIB1, MKI67, MLF2, MRPL11, MRPL12, MRPL13, MRPL14, MRPL36, MRPL4, MRPL51, MRPS12, MRPS16, MRPS21, MRPS26, MRPS34, MRPS35, MSLN, MT1X, MT2A, MZT2A, MZT2B, NACA, NAP1L1, NASP,
NAXE, NDUFA12, NDUFA13, NDUFA6, NDUFAB1, NDUFB10, NDUFB9, NDUFC2, NDUFC2-KCTD14, NDUFS2, NDUFS6, NIFK, NME1, NME4, NOP56, NOSIP, NOTUM, NPW, NR2F6, NUCLEOLIN, NUDT1, NUSAP1, OLFM4, OTULINL, PA2G4,
PAFAH1B3, PAICS, PCBD1, PCLAF, PDCD5, PDCD6, PDIA2, PDIA6, PFDN2, PFDN4, PGC, PGP, PHB1, PHB2, PHGDH, PHGR1, PIGT, PIH1D1, PKM, PLD3, PLP2, PLTP, PNMA5, POLR1G, POLR2F,
POLR2I, POLR2K, POMP, PPA1, PPIA, PPP1R14A, PPP1R14B, PPP1R1B, PPP2R1A, PRAP1, PRDX2, PRDX4, PRKDC, PRMT1, PRSS1, PRSS2, PRSS3, PRSS3P2, PRXL2A, PSG1, PSG3, PSG4, PSG6, PSG7, PSG8,
PSG9, PSMA2, PSMA4, PSMA7, PSMB1, PSMB3, PSMB4, PSMB6, PSMC4, PSMD1, PSMD2, PSMD3, PSMD4, PSMD7, PSMD8, PTMA, PTMS, PTTG1, PTTG2, PTTG3P, PYCARD, PYCR1, QPRT, RAB25, RABAC1,
RAD21, RAN, RANBP1, RARRES1, RBM42, RCN1, RCN2, REG1A, REG1B, RHOBTB3, RNPS1, RPL10A, RPL12, RPL13, RPL13A, RPL15, RPL18, RPL18A, RPL19, RPL21, RPL22, RPL22L1, RPL23, RPL23A, RPL24,
RPL26, RPL26L1, RPL27, RPL28, RPL29, RPL3, RPL30, RPL31, RPL32, RPL35A, RPL36A, RPL37, RPL37A, RPL37AP8, RPL39, RPL4, RPL6, RPL7, RPL7A, RPL8, RPL9, RPLP0, RPLP0P6, RPLP1, RPLP2,
RPS10, RPS11, RPS12, RPS14, RPS15, RPS15A, RPS16, RPS17, RPS18, RPS19, RPS19BP1, RPS2, RPS21, RPS23, RPS24, RPS27, RPS27A, RPS29, RPS3, RPS3A, RPS5, RPS7, RPS8, RPS9, RPSA,
RPSA2, RSL1D1, RUVBL1, S100A10, S100A11, S100A13, S100A14, S100A16, S100A2, S100A4, S100A9, SCD, SELENOH, SERBP1, SERPINH1, SET, SETSIP, SF3B6, SHKBP1, SHMT2, SINHCAF, SKAP2, SLC25A5, SLC39A10, SLC39A4,
SMC4, SMC6, SNRPA, SNRPA1, SNRPB, SNRPD1, SNRPD2, SNRPD3, SNRPE, SNRPF, SNRPG, SNRPGP15, SPON2, SQLE, SRI, SRM, SSB, SSRP1, STMN1, STRAP, SUB1, SUPT16H, SYMPK, TAGLN2, TARS1,
TBCB, TF, TIMCC, TIMM13, TIMM50, TK1, TMEM147, TMEM238, TMEM258, TMSB10, TOMM22, TOMM40, TOP2A, TPI1, TPM2, TPX2, TRAPPC6A, TRIM28, TRMT112, TUBA1A, TUBA1B, TUBB, TUFM, TXN, UBA2,
UBA52, UBE2C, UBE2I, UBE2M, UBE2S, UBE2T, UCHL1, UQCC2, UQCRFS1, UQCRFS1P1, UQCRH, UQCRHL, URI1, VDAC2, VMO1, VPS35, YBX1, YWHAB, YWHAQ

Gene list: PMC9534837-41421 2022 445 MOESM4 ESM.xlsx-down-gene
Study: PMC9534837
